endothelial cell development
Macaca mulatta, Gene Ontology annotations

The progression of an endothelial cell over time, from its formation to the mature structure.

Identifier: GO:0001885
Parent terms: is a epithelial cell development; part of endothelial cell differentiation
Child terms with annotated genes: endothelial cell morphogenesis (4); establishment of endothelial barrier (27)
Aspect: biological process
Evidence codes: IEA electronic annotation

Genes annotated directly (1):
- PECAM1 (platelet and endothelial cell adhesion molecule 1): involved in, IEA

Further genes annotated to more specific terms (30):
MYADM, CLDN3, PPP1R16B, RDX, F2RL1, TJP2, CUL3, ROBO4, HPSE, ICAM1, A0A5F7ZUN3, MARVELD2, RAP2C, KCTD10, CDH5, PDE2A3, EZR, COL18A1, TJP3, RAPGEF2, RAPGEF3, MET, RAP1B, DSP, TJP1,
PDE4D, RAP1A, SOX18, MSN, F11R
